Set: PMC3874167-supp Gkt849 Supplement Table S2.xls-HPV E7 DREAM-Unnamed 2 KCNIP3
Species: Homo sapiens
Database: Enrichr library Rummagene transcription factors
Study: PMC3874167
Set type: gene sets mined from supplementary tables of open-access papers
Resource: https://rummagene.com/

Genes (22):
KIF4A KIF4B KPNA2 MAD2L1 MCM4 MELK MYBL2 NEK2 PCNA PLK1 POLA2 POLQ RPA3 SGO1 SMC2 SMC4 SNRPB SPAG5 SPC25 STMN1 TMPO UNG
